Organism: Homo sapiens
Source: Orphanet rare diseases and associated genes

Associated genes (3):
- MED12 (mediator complex subunit 12): disease-causing germline mutation(s), PMID:17369503
- UPF3B (UPF3B regulator of nonsense mediated mRNA decay): disease-causing germline mutation(s), PMID:17704778
- ZDHHC9 (zDHHC palmitoyltransferase 9): disease-causing germline mutation(s), PMID:23506379 PMID:17436253

Disease: Lujan-Fryns syndrome
The Lujan-Fryns syndrome or X-linked mental retardation (XLMR) with marfanoid habitus syndrome is a syndromic X-linked form of intellectual disability, associated with tall, marfanoid stature, distinct facial dysmorphism and behavioral problems.
Identifier: ORPHA:776
Parent terms: is a Multiple congenital anomalies/dysmorphic syndrome-intellectual disability; is a Genetic multiple congenital anomalies/dysmorphic syndrome-intellectual disability
